Organism: Caenorhabditis elegans
Source: WormEnrichr library GO Molecular Function GeneRIF Predicted zscore
Set type: genes predicted for the term from their co-expression with genes already linked to it

Genes (200):
aat-5, abts-3, ace-2, acy-3, aex-3, ampd-1, atgp-1, azin-1, B0198.3, bam-2, bar-1, bug-1, C14A4.12, C26D10.6, C34F6.10, camt-1, catp-7, cca-1, cccp-1, cdh-1, ceh-18, cest-26, ckr-2, clip-1, cpna-1,
cpna-5, daf-5, dapk-1, deb-1, dgk-1, dgk-5, DH11.5, dlk-1, dnbp-1, dop-5, dpf-1, dyc-1, dyn-1, eat-6, egl-10, egl-15, egl-19, egl-2, egl-44, egl-8, eps-8, exc-5, exc-7, F13D2.1, F21D12.3,
F28C1.3, F28E10.1, F32B5.6, F32B5.7, F46G10.2, F54D1.6, fmil-1, frm-3, gap-1, gbb-1, gcy-28, gei-1, gfrl-1, gid-2, gpcp-1, H10E21.5, H11E01.3, hda-4, hif-1, hir-1, hlh-30, ida-1, ifo-1, ilcr-1, inx-1,
itx-1, jac-1, jnk-1, jph-1, K02A6.3, K05F1.6, kcc-2, kin-1, kin-2, kin-29, kin-36, klp-4, lec-3, lev-10, lfi-1, lgc-39, lim-9, lin-14, lin-18, lin-2, lin-59, mbl-1, mca-2, mca-3, mec-1,
mef-2, mgl-2, mig-39, mlk-1, mpz-1, mrp-1, ncr-1, ncs-2, ncx-2, nep-11, nep-2, nep-21, nep-26, nhl-1, nhr-1, nhr-3, nhr-45, nhr-88, nhx-4, nkb-1, nkb-3, nlg-1, nrx-1, olrn-1, par-1,
pat-12, pat-2, pde-4, pde-6, pdfr-1, pes-7, pitp-1, pkc-1, plc-1, ptl-1, ptp-1, ptp-3, qui-1, rbf-1, rgs-6, rhgf-1, rig-3, rig-6, rpy-1, rskn-2, saeg-1, sem-4, sipa-1, sma-9, soc-2,
spv-1, srr-4, syd-1, T12A7.2, T13H5.1, T19D12.6, T23F2.2, T28D6.4, T28D6.5, tat-2, tax-6, tmc-1, tmem-24, tom-1, tpa-1, trak-1, trk-1, tub-2, twk-8, unc-1, unc-10, unc-103, unc-104, unc-13, unc-14,
unc-16, unc-18, unc-36, unc-41, unc-43, unc-44, unc-49, unc-53, unc-64, unc-68, unc-7, unc-73, unc-79, unc-80, unc-82, unc-83, unc-9, vhp-1, wdr-62, xbx-5, Y54G2A.26, Y64G10A.7, zfh-2, ZK470.2, zyx-1

Gene set: symporter activity (GO:0015293)
